Organism: Xenopus laevis
Source: Alliance of Genome Resources disease annotations
Evidence codes: IEA electronic annotation

Associated genes (2):
- pls1.S (plastin 1 S homeolog): implicated via orthology, IEA based on PLS1 (Hsa)
- pls1.L (plastin 1 L homeolog): implicated via orthology, IEA based on PLS1 (Hsa)

Disease: autosomal dominant nonsyndromic deafness 76
An autosomal dominant nonsyndromic deafness characterized by progressive or nonprogressive hearing loss with variable age at onset and typically is more severe at higher frequencies that has material basis in heterozygous mutation in the PLS1 gene on chromosome 3q23.
Identifier: DOID:0112167
Synonyms: autosomal dominant deafness 76; DFNA76; HEARING LOSS, AUTOSOMAL DOMINANT 76; PLS1-RELATED CONDITION
Parent terms: is a autosomal dominant nonsyndromic deafness
